Organism: Saccharomyces cerevisiae S288C
Source: Saccharomyces Genome Database phenotype annotations

Genes whose perturbation gives this phenotype (1):
- KTI11 (Kti11p): reduction of function, classical genetics, diphtheria toxin PMID:18627462

Phenotype: toxin resistance: normal
The level of resistance to toxins, poisonous compounds that are produced by cells or organisms.
